Gene set: Alkalosis
Species: Homo sapiens
Database: Harmonizome dataset CTD Gene-Disease Associations
Description: Depletion of acid or accumulation base in the body fluids. (Human Phenotype Ontology, HP_0001948)
Link: http://ctdbase.org/detail.go?type=disease&acc=MESH:D000471
Set type: disease
Association: gene-disease associations by manual literature curation
Measurement: association by literature curation

Genes (33):
- AGT (angiotensinogen)
- REN (renin)
- VEGFA (vascular endothelial growth factor A)
- TNF (tumor necrosis factor)
- IL6 (interleukin 6)
- PTGS1 (prostaglandin-endoperoxide synthase 1)
- SCNN1A (sodium channel epithelial 1 subunit alpha)
- SLC22A2 (solute carrier family 22 member 2)
- ABCC4 (ATP binding cassette subfamily C member 4 (PEL blood group))
- ATP1A1 (ATPase Na+/K+ transporting subunit alpha 1)
- TRPV6 (transient receptor potential cation channel subfamily V member 6)
- NGF (nerve growth factor)
- ABCC3 (ATP binding cassette subfamily C member 3)
- CASP3 (caspase 3)
- IGFBP5 (insulin like growth factor binding protein 5)
- CALB1 (calbindin 1)
- CA2 (carbonic anhydrase 2)
- PTGS2 (prostaglandin-endoperoxide synthase 2)
- TGFB1 (transforming growth factor beta 1)
- DDIT3 (DNA damage inducible transcript 3)
- BUB3 (BUB3 mitotic checkpoint protein)
- ACIN1 (apoptotic chromatin condensation inducer 1)
- NFATC2 (nuclear factor of activated T cells 2)
- TRPA1 (transient receptor potential cation channel subfamily A member 1)
- SPP1 (secreted phosphoprotein 1)
- CP (ceruloplasmin)
- AKT1 (AKT serine/threonine kinase 1)
- PAIP1 (poly(A) binding protein interacting protein 1)
- IL10 (interleukin 10)
- ELK3 (ETS transcription factor ELK3)
- CCL4 (C-C motif chemokine ligand 4)
- ABCB1 (ATP binding cassette subfamily B member 1)
- CYP3A4 (cytochrome P450 family 3 subfamily A member 4)
